Organism: Homo sapiens
Source: miEAA, miRTarBase mature

microRNAs (10):
hsa-miR-129-5p, hsa-miR-3187-3p, hsa-miR-335-5p, hsa-miR-4435, hsa-miR-4659a-3p, hsa-miR-4659b-3p, hsa-miR-4701-5p, hsa-miR-4778-3p, hsa-miR-548s, hsa-miR-588

microRNA set: C1S
